Compounds and their targets, Probes & Drugs
Organism: Homo sapiens
Each line gives the genes, then the name.

REP (covalent) -> PD234887
REP (covalent) -> PD234890
REP (covalent) -> PD234891
REP (covalent) -> PD234932
REP (covalent) -> PD234933
REP (covalent) -> PD234934
REP (covalent) -> PD234935
REP (covalent) -> PD234936
REP (covalent) -> PD234937
REP (covalent) -> PD234938
REP (covalent) -> PD235147
REP (covalent) -> PD235151
REP (covalent) -> PD235153
REP (covalent) -> PD235157
REP (covalent) -> PD235159
REP (covalent) -> PD235285
REP (covalent) -> PD235330
REP (covalent) -> PD235332
REP (covalent) -> PD235334
REP (covalent) -> PD235338
REP (covalent) -> PD235340
REP (covalent) -> PD235342
REP (covalent) -> PD235344
REP (covalent) -> PD235348
REP (covalent) -> PD235350
REP (covalent) -> PD235352
REP (covalent) -> PD235354
REP (covalent) -> PD235356
REP (covalent) -> PD235358
REP (covalent) -> PD235360
REP (covalent) -> PD235499
REP (covalent) -> PD235501
REP (covalent) -> PD235503
REP (covalent; biochemical pActivity 4.0) -> PD225029
REP (covalent; biochemical pActivity 4.08) -> PD225000
REP (covalent; biochemical pActivity 4.31) -> PD139677
REP (covalent; biochemical pActivity 4.31) -> PD139679
REP (covalent; biochemical pActivity 4.35) -> PD225019
REP (covalent; biochemical pActivity 4.39) -> PD234862
REP (covalent; biochemical pActivity 4.44) -> PD194628
